Gene set: paraquat hypersensitive WBPhenotype:0000462
Species: Caenorhabditis elegans
Database: WormEnrichr library RNAi Phenotypes WormBase 2018
Set type: genes associated with a phenotype

Genes (49):
daf-18, scc-1, lbp-4, cyp-14A5, gst-10, ctl-3, cbp-1, prdx-3, aak-2, cyp-14A2, cup-4, dve-1, daf-16, gpx-7, skn-1, gad-3, algn-2, cyp-14A1, atfs-1, fmo-4, aakb-1, ubh-1, ctl-1, phb-2, lbp-6,
F56A4.3, F15E6.6, ctl-2, par-4, nlp-7, abtm-1, dcr-1, aakb-2, hsf-1, rhi-1, rpl-36, cyp-14A3, prdx-2, F17A9.4, phb-1, lbp-9, cpl-1, tra-3, pha-4, ubh-3, gsto-1, frh-1, Y73B3A.18, pifk-1B
